Set: Pigment Epithelial cell:Retina
Species: Homo sapiens
Database: Enrichr library CellMarker Augmented 2021
Set type: marker genes of a cell type
Resource: http://biocc.hrbmu.edu.cn/CellMarker/

Genes (100):
STC2, BCAR1, FAM171A2, L1CAM, RBFOX2, NES, TENM3, DBN1, MAPK8IP1, SH3PXD2B, FNDC4, TEAD1, KIF3C, WASF1, EPB41L1, VPS37D, FRMD5, TMEM198, TMEM59L, NT5DC2, ACOT7, SEZ6L2, GPRIN1, RAC3, C2CD4C,
MATN3, FKBP10, TRNP1, SH2D5, GPSM1, FGD1, PFN2, FAM131C, FSCN1, PLXNA1, MEX3A, PCGF2, LYPD1, NYAP1, MTCL1, VGF, KIF7, CDH24, AMOTL2, MPP2, TUBB2B, MAP1B, PEG10, GLIS2, SCD,
RHBDF1, B4GALNT4, TUBB3, EFNB3, LARP6, TMEFF1, APLP1, CAMK2N2, TMEM132A, NLGN2, SLC4A3, ADGRB2, FJX1, MEX3D, MEIS3, RCOR2, TBC1D16, ANLN, NKAIN1, LYPD6, B4GALNT1, NRSN2, CBARP, CD276, RGS20,
CDR2L, SRRM3, GPC1, GTF2IRD1, MGAT5B, AGRN, PYCR1, P3H4, ANKRD13B, C1QL1, ASPHD1, REEP2, ENAH, B4GALT2, ARMC9, KIAA1549L, CHST3, NCS1, ARHGAP39, GPR176, BRSK1, NAT14, GPR161, CTXN1, CERS1
